Signature: Leukemia_Kiiveri08_100genes_BCR-ABLTree
Species: Homo sapiens
Database: GeneSigDB
Description: Table S9 Top 100 chi-square probe sets selected for BCR-ABL in parallel format
Tissue: Leukemia
Study organism: Human
Platform: affy_U133A
Source paper: PMID 18410693, TableS91

Genes (78):
- TUBA4A (tubulin alpha 4a)
- GBP2 (guanylate binding protein 2)
- ECM1 (extracellular matrix protein 1)
- LDLRAP1 (low density lipoprotein receptor adaptor protein 1)
- TBX21 (T-box transcription factor 21)
- RAB11A (RAB11A, member RAS oncogene family)
- LTBR (lymphotoxin beta receptor)
- SLC2A5 (solute carrier family 2 member 5)
- NEAT1 (nuclear paraspeckle assembly transcript 1)
- PRX (periaxin)
- NPDC1 (neural proliferation, differentiation and control 1)
- ITGAE (integrin subunit alpha E)
- STX3 (syntaxin 3)
- GYPC (glycophorin C (Gerbich blood group))
- NIBAN1 (niban apoptosis regulator 1)
- CADM1 (cell adhesion molecule 1)
- CCN3 (cellular communication network factor 3)
- GIMAP5 (GTPase, IMAP family member 5)
- SUSD3 (sushi domain containing 3)
- PIEZO1 (piezo type mechanosensitive ion channel component 1 (Er blood group))
- FYN (FYN proto-oncogene, Src family tyrosine kinase)
- AGFG2 (ArfGAP with FG repeats 2)
- MMP28 (matrix metallopeptidase 28)
- TNFRSF1B (TNF receptor superfamily member 1B)
- GLS (glutaminase)
- TNIP1 (TNFAIP3 interacting protein 1)
- ADGRF1 (adhesion G protein-coupled receptor F1)
- GPI (glucose-6-phosphate isomerase)
- SLC48A1 (solute carrier family 48 member 1)
- TMEM204 (transmembrane protein 204)
- ANTXR2 (ANTXR cell adhesion molecule 2)
- SPATS2L (spermatogenesis associated serine rich 2 like)
- DUSP6 (dual specificity phosphatase 6)
- PPIP5K2 (diphosphoinositol pentakisphosphate kinase 2)
- NREP (neuronal regeneration related protein)
- SNAP47 (synaptosome associated protein 47)
- IFITM3 (interferon induced transmembrane protein 3)
- IL18BP (interleukin 18 binding protein)
- JCHAIN (joining chain of multimeric IgA and IgM)
- CCND2 (cyclin D2)
- INPP4B (inositol polyphosphate-4-phosphatase type II B)
- RRBP1 (ribosome binding protein 1)
- ENG (endoglin)
- IFT38 (intraflagellar transport 38)
- CD99 (CD99 molecule (Xg blood group))
- JPH1 (junctophilin 1)
- RP11-617D20.1
- NRP1 (neuropilin 1)
- CNN3 (calponin 3)
- ABL1 (ABL proto-oncogene 1, non-receptor tyrosine kinase)
- CLEC2B (C-type lectin domain family 2 member B)
- LIMD1 (LIM domain containing 1)
- AGPS (alkylglycerone phosphate synthase)
- DNTT (DNA nucleotidylexotransferase)
- TSPAN15 (tetraspanin 15)
- OLFML2A (olfactomedin like 2A)
- RIPOR2 (RHO family interacting cell polarization regulator 2)
- CD14 (CD14 molecule)
- MYO1B (myosin IB)
- PSTPIP2 (proline-serine-threonine phosphatase interacting protein 2)
- OSBPL10 (oxysterol binding protein like 10)
- PON2 (paraoxonase 2)
- HPCAL1 (hippocalcin like 1)
- ST3GAL5 (ST3 beta-galactoside alpha-2,3-sialyltransferase 5)
- FXYD5 (FXYD domain containing ion transport regulator 5)
- MVP (major vault protein)
- SEMA6A (semaphorin 6A)
- GADD45A (growth arrest and DNA damage inducible alpha)
- ADCY3 (adenylate cyclase 3)
- AIF1L (allograft inflammatory factor 1 like)
- CASP10 (caspase 10)
- SPARC (secreted protein acidic and cysteine rich)
- ATP10A (ATPase phospholipid transporting 10A (putative))
- SLC45A3 (solute carrier family 45 member 3)
- BMPR1B (bone morphogenetic protein receptor type 1B)
- CTDSPL (CTD small phosphatase like)
- MUC4 (mucin 4, cell surface associated)
- DCTN4 (dynactin subunit 4)
